collagen disease
Rattus norvegicus, Alliance of Genome Resources disease annotations

A connective tissue disease that characterized by connective tissue disease that has material basis in inheritable defects in collagen.

Identifier: DOID:854
Synonyms: collagen diseases; collagen disorder
Parent terms: is a connective tissue disease
Child terms with annotated genes: Kniest dysplasia (1); Alport syndrome (8); osteogenesis imperfecta (29); Ehlers-Danlos syndrome (27); mixed connective tissue disease (10); scleroderma (114); epidermolysis bullosa dystrophica (5); polymyalgia rheumatica (6); Keloid (1)
Evidence codes: IEA electronic annotation

Associated genes (14):
- Col4a1 (collagen type IV alpha 1 chain): implicated via orthology, IEA based on Col4a1 (Dme)
- Col4a2 (collagen type IV alpha 2 chain): implicated via orthology, IEA based on Col4a1 (Dme)
- Dnm1 (dynamin 1): implicated via orthology, IEA based on shi (Dme)
- Dnm2 (dynamin 2): implicated via orthology, IEA based on shi (Dme)
- Dnm3 (dynamin 3): implicated via orthology, IEA based on shi (Dme)
- Lemd3 (LEM domain containing 3): implicated via orthology, IEA based on LEMD3 (Hsa)
- Nfkb1 (nuclear factor kappa B subunit 1): implicated via orthology, IEA based on cact (Dme)
- Nfkbia (NFKB inhibitor alpha): implicated via orthology, IEA based on cact (Dme)
- Nfkbib (NFKB inhibitor beta): implicated via orthology, IEA based on cact (Dme)
- Nfkbie (NFKB inhibitor epsilon): implicated via orthology, IEA based on cact (Dme)
- Serpinf1 (serpin family F member 1): marker via orthology, IEA based on SERPINF1 (Hsa)
- Tlr2 (toll-like receptor 2): implicated via orthology, IEA based on Tl (Dme)
- Tlr4 (toll-like receptor 4): implicated via orthology, IEA based on Tl (Dme)
- Tlr6 (toll-like receptor 6): implicated via orthology, IEA based on Tl (Dme)

Further genes annotated to more specific terms (184):
Ace, Adamts13, Adamts2, Adipoq, Aebp1, Ager, Agt, Ano5, Anxa5, Arpc2, Atp7a, Atp7b, B3galt6, B4galt7, Bank1, Bdnf, Bmp1, C1r, C1s, C3, Cav1, Ccdc134, Ccl12, Ccl2, Ccl20,
Ccl3, Ccl4, Ccr6, Cd86, Cenpc, Cfb, Chi3l1, Chst14, Clu, Col1a1, Col1a2, Col2a1, Col3a1, Col4a3, Col4a4, Col4a5, Col5a1, Col5a2, Col7a1, Cp, Creb3l1, Crh, Crp, Crtap, Csf1,
Ctss, Cx3cl1, Cx3cr1, Cxcl10, Cxcl16, Cxcl6, Cxcl9, Cxcr3, Cxcr6, Dcn, Dse, Edn1, Eln, Esr1, Esr2, F11r, F2, Fas, Fbn1, Fcgr2a, Fcgr2al1, Fkbp10, Fkbp14, Fli1, Flna,
Flt4, Fosl2, Gpx3, Grip1, Gstm1, Gstm2, Hfe, Hgf, Hmgb1, Hmgb1-ps33, Hmgb1-ps34, Hmgb1-ps8, Hmgb1l2, Hmgb1l5, Hnrnpl, Icam1, Ifitm5, Ifng, Igfbp3, Il10, Il13, Il13ra1, Il13ra1-ps1, Il17a, Il17f,
Il1b, Il1r1, Il2, Il23r, Il25, Il27, Il27ra, Il4, Il6, Irak1, Jak2, Jam3, Kdelr2, Kdr, Lox, Lrp5, Lta, Lum, Mbl2, Mbtps2, Mesd, Mmp1, Mmp1b, Mmp3, Mmp9,
Mpv17, Muc1, Myh9, Nat1, Nat2, Nat3, Ngf, Notch4, P3h1, P4hb, Pdgfrb, Pecam1, Pf4, Pgf, Phldb1, Plod1, Plod2, Ppib, Prdm5, Ptgs2, Ptpn22, Rbp4, RT1-Ba, RT1-CE16, RT1-Db1,
RT1-Db2, Sec24d, Selenop, Serpine1, Serpinf2, Serpinh1, Slc11a1, Slc39a13, Smad4, Smpd3, Snrnp70, Snrpb, Snrpc, Snrpc-ps3, Sp7, Sparc, Stat4, Suco, Tap1, Tap2, Tent5a, Tgfb1, Tgfbr1, Thbs2, Tmem38b,
Tnf, Tnxb, Top2a, Tslp, Vegfa, Vwf, Wnt1, Wrn, Zfp469
